# autosomal dominant intellectual developmental disorder 22

Organism: Xenopus laevis
Source: Alliance of Genome Resources disease annotations
Evidence codes: IEA electronic annotation

An autosomal dominant intellectual developmental disorder that has material basis in an autosomal dominant mutation of the ZBTB18 gene on chromosome 1q44.

Associated genes (4):
- zbtb18.L (zinc finger and BTB domain containing 18 L homeolog): implicated via orthology, IEA based on ZBTB18 (Hsa)
- zbtb42.S (zinc finger and BTB domain containing 42 S homeolog): implicated via orthology, IEA based on ZBTB18 (Hsa)
- zbtb42.L (zinc finger and BTB domain containing 42 L homeolog): implicated via orthology, IEA based on ZBTB18 (Hsa)
- zbtb18.S (zinc finger and BTB domain containing 18 S homeolog): implicated via orthology, IEA based on ZBTB18 (Hsa)

Identifier: DOID:0070052
Synonyms: autosomal dominant mental retardation 22; autosomal dominant non-syndromic intellectual disability 22; intellectual disability, autosomal dominant 22; MRD22
Parent terms: is a autosomal dominant intellectual developmental disorder; is a chromosomal deletion syndrome; is a Multiple Abnormalities
